microRNA set: NONMMUG008874
Species: Mus musculus
Database: miEAA, NPInter mature

microRNAs (3):
mmu-miR-409-3p, mmu-miR-200c-3p, mmu-miR-429-3p
